# ZNF652 21678463 ChIP-ChIP ZR75-1 Human

Organism: Homo sapiens
Source: Enrichr library ChEA 2022
Set type: target genes near binding peaks of a transcription factor in ChIP experiments
Resource: https://maayanlab.cloud/chea3/

Genes (94):
ADCY6, ALDH18A1, APCDD1L, AVPR1B, BGLAP, CENPE, CFD, CNTN2, CRIP2, CRISP2, CRLS1, CSMD3, DNAJB4, DUSP10, EDA, EEF2, EFNA4, ERGIC1, FAM20B, FAT4, FKBP14, FOXC2, FOXP1, GALNS, GIMAP5,
GJA3, GRHL3, GRID2, HADHA, HIVEP1, HSPB1, HYAL1, IGFALS, IGSF11, IMPG2, IRF2BP1, JPH1, LCE3B, LCE3C, LDLR, LRRC28, MRPS34, MS4A13, MYO1G, MYOG, NCDN, NT5DC1, NUP153, OCEL1, OR5AK2,
OR8H1, OR8I2, PAQR9, PHTF2, PLXDC2, PNPLA7, PPA1, PPOX, PPP1R10, PPP1R16A, PPP2R5B, PPP3CA, PTRH1, PUS10, QKI, ROBO1, RPS5, SIX5, SLC25A42, SLC35F1, SLC6A6, SNX14, SPDEF, SSNA1, STAG1,
TBCCD1, TIA1, TMEM147, TMEM95, TNFRSF1A, TNFRSF6B, TOE1, TPSD1, TRAF3IP2, TRPS1, TTC5, U2AF1L4, USP20, USP47, VIP, WDR27, WNT7A, ZNF14, ZNF768

Study: PMID:21678463
